Disease: epithelial recurrent erosion dystrophy
Species: Xenopus laevis
Database: Alliance of Genome Resources disease annotations
Description: An epithelial and subepithelial dystrophy that is characterized by frequent painful recurrent corneal erosions, small gray anterior stromal flecks associated with larger focal gray-white disc-shaped, circular, or wreath-like lesions with central clarity.
Identifier: DOID:0070337
Synonyms: COL17A1; ERED; recurring hereditary corneal erosions
Parent terms: is a autosomal dominant disease; is a epithelial and subepithelial dystrophy
Evidence codes: IEA electronic annotation

Associated genes (2):
- col17a1.L (collagen, type XVII, alpha 1 L homeolog): implicated via orthology, IEA based on COL17A1 (Hsa)
- col17a1.S (collagen, type XVII, alpha 1 S homeolog): implicated via orthology, IEA based on COL17A1 (Hsa)
